Gene list: Cdc25 and Chk1 regulatory pathway in response to DNA damage
Species: Homo sapiens
Database: Enrichr library BioPlanet 2019
Set type: genes taking part in a curated pathway
Resource: https://tripod.nih.gov/bioplanet/

Genes (10):
- ATM (ATM serine/threonine kinase)
- CDC25A (cell division cycle 25A)
- CDC25B (cell division cycle 25B)
- CDC25C (cell division cycle 25C)
- CDK1 (cyclin dependent kinase 1)
- CHEK1 (checkpoint kinase 1)
- MYT1 (myelin transcription factor 1)
- RASGRF1 (Ras protein specific guanine nucleotide releasing factor 1)
- WEE1 (WEE1 G2 checkpoint kinase)
- YWHAH (tyrosine 3-monooxygenase/tryptophan 5-monooxygenase activation protein eta)
